# Mannosidases type beta (MANBA)

Organism: Homo sapiens
Source: HGNC gene groups

Beta-mannosidase ( EC 3.2.1.25, mannanase, mannase, beta-D-mannosidase, beta-mannoside mannohydrolase, exo-beta-D-mannanase, lysosomal beta A mannosidase ) is an enzyme with system name beta-D-mannoside mannohydrolase, which is in humans encoded by the MANBA gene.

Members (2):
- MANBAL (mannosidase beta like)
- MANBA (mannosidase beta)

Identifier: HGNC group 1196
Parent terms: subgroup of Mannosidases
